Organism: Candidozyma auris
Source: Gene Ontology annotations
Aspect: molecular function
Evidence codes: IEA electronic annotation

Genes annotated directly (1):
- CJI97_001309: enables, IEA

GO term: fatty acid synthase activity
Catalysis of the reaction: acetyl-CoA + n malonyl-CoA + 2n NADPH + 2n H+ = long-chain fatty acid + n+1 CoA + n CO2 + 2n NADP+.
Identifier: GO:0004312
Synonyms: fatty-acid synthase activity
Parent terms: is a acyltransferase activity, transferring groups other than amino-acyl groups
